Organism: Macaca mulatta
Source: Gene Ontology annotations
Aspect: biological process
Evidence codes: IBA biological aspect of ancestor; IEA electronic annotation

Genes annotated directly (4):
- CSRP3 (cysteine and glycine rich protein 3): involved in, IEA; IBA
- MYL3 (myosin light chain 3): involved in, IBA; IEA
- MYL4 (myosin light chain 4): involved in, IBA; IEA
- TNNT2 (troponin T2, cardiac type): involved in, IBA; IEA

Genes annotated directly: involved in, IBA (5):
- TNNI1 (troponin I1, slow skeletal type)
- TNNI2 (troponin I2, fast skeletal type)
- MYL2 (myosin light chain 2)
- TPM1 (tropomyosin 1)
- MYH13 (myosin heavy chain 13)

Genes annotated directly: involved in, IEA (15):
- ATP1B1 (ATPase Na+/K+ transporting subunit beta 1)
- CASQ2 (calsequestrin 2)
- DMD (dystrophin)
- GRK2 (G protein-coupled receptor kinase 2)
- KCNE5 (potassium voltage-gated channel subfamily E regulatory subunit 5)
- KCNH2 (potassium voltage-gated channel subfamily H member 2)
- KCNQ1 (potassium voltage-gated channel subfamily Q member 1)
- MYH6 (myosin heavy chain 6)
- RYR2 (ryanodine receptor 2)
- SCN2B (sodium voltage-gated channel beta subunit 2)
- SCN3B (sodium voltage-gated channel beta subunit 3)
- SCN4B (sodium voltage-gated channel beta subunit 4)
- SCN5A (sodium voltage-gated channel alpha subunit 5)
- TNNC1 (troponin C1, slow skeletal and cardiac type)
- TTN (titin)

Further genes annotated to more specific terms (20):
ANK2, C9H10orf71, CACNA1C, CACNA1D, CACNA2D1, CACNB2, DLG1, GPD1L, GSN, KCNA5, KCNE3, KCNE4, KCNJ2, KCNJ5, KCNJ8, MRPS6, PIK3CA, PKP2, SCN1A, SCN1B

GO term: cardiac muscle contraction
Muscle contraction of cardiac muscle tissue.
Identifier: GO:0060048
Synonyms: heart muscle contraction
Parent terms: is a striated muscle contraction; part of heart contraction
Child terms with annotated genes: cardiac muscle cell contraction (29)
